Organism: Mus musculus
Source: miEAA, GO Annotations indirect mature

microRNAs (395):
mmu-miR-370-3p, mmu-miR-5114, mmu-miR-759, mmu-miR-5126, mmu-miR-3066-5p, mmu-miR-153-3p, mmu-miR-145a-5p, mmu-miR-1941-5p, mmu-miR-374b-5p, mmu-miR-1264-3p, mmu-miR-367-3p, mmu-miR-449a-5p, mmu-miR-883a-3p, mmu-miR-695, mmu-miR-539-3p, mmu-miR-5046, mmu-miR-92b-3p, mmu-miR-541-5p, mmu-miR-296-5p, mmu-miR-693-3p, mmu-miR-1983, mmu-miR-1194, mmu-miR-344d-3p, mmu-miR-129-1-3p, mmu-miR-3473a,
mmu-miR-127-3p, mmu-miR-2861, mmu-miR-1b-5p, mmu-miR-1927, mmu-miR-3102-5p, mmu-miR-3093-3p, mmu-miR-30a-5p, mmu-miR-542-3p, mmu-miR-664-3p, mmu-miR-1931, mmu-miR-125b-5p, mmu-miR-199a-5p, mmu-miR-15a-5p, mmu-miR-669o-3p, mmu-miR-16-5p, mmu-miR-30e-5p, mmu-miR-466e-5p, mmu-miR-291b-5p, mmu-miR-880-3p, mmu-miR-362-5p, mmu-miR-376c-3p, mmu-miR-669f-3p, mmu-miR-485-5p, mmu-miR-1941-3p, mmu-miR-669c-3p,
mmu-miR-292a-5p, mmu-miR-1958, mmu-miR-351-5p, mmu-miR-338-5p, mmu-miR-28b, mmu-miR-29a-3p, mmu-miR-466b-3p, mmu-miR-323-5p, mmu-miR-687, mmu-miR-876-3p, mmu-miR-466f, mmu-miR-182-5p, mmu-miR-3091-5p, mmu-miR-3470b, mmu-miR-1897-5p, mmu-miR-1258-5p, mmu-miR-126a-3p, mmu-miR-155-5p, mmu-miR-142a-3p, mmu-miR-1933-3p, mmu-miR-124-3p, mmu-miR-674-5p, mmu-miR-1962, mmu-miR-675-3p, mmu-miR-712-5p,
mmu-miR-329-3p, mmu-miR-672-3p, mmu-miR-191-5p, mmu-miR-125a-3p, mmu-miR-1955-5p, mmu-miR-466i-5p, mmu-miR-466i-3p, mmu-miR-22-3p, mmu-miR-669a-3-3p, mmu-miR-876-5p, mmu-miR-335-3p, mmu-miR-3098-3p, mmu-miR-340-5p, mmu-miR-295-5p, mmu-miR-466f-5p, mmu-miR-3086-5p, mmu-miR-5626-3p, mmu-miR-30c-5p, mmu-miR-467g, mmu-miR-29c-3p, mmu-miR-3473c, mmu-miR-320-3p, mmu-miR-741-3p, mmu-miR-3057-3p, mmu-miR-135a-5p,
mmu-miR-5110, mmu-miR-1964-5p, mmu-miR-410-3p, mmu-miR-1956, mmu-miR-27a-5p, mmu-miR-31-5p, mmu-miR-7a-5p, mmu-miR-3109-3p, mmu-miR-532-5p, mmu-miR-142a-5p, mmu-miR-672-5p, mmu-miR-3069-3p, mmu-miR-767, mmu-miR-466p-3p, mmu-let-7c-5p, mmu-miR-465b-3p, mmu-miR-361-5p, mmu-miR-294-5p, mmu-miR-7013-3p, mmu-miR-882, mmu-miR-539-5p, mmu-miR-219a-5p, mmu-miR-3470a, mmu-miR-20a-5p, mmu-miR-30b-5p,
mmu-miR-694, mmu-miR-10b-5p, mmu-miR-223-3p, mmu-miR-453, mmu-miR-434-3p, mmu-miR-467e-5p, mmu-miR-200b-3p, mmu-miR-9-5p, mmu-miR-509-5p, mmu-miR-32-5p, mmu-miR-291a-3p, mmu-miR-190a-5p, mmu-miR-466a-3p, mmu-miR-3968, mmu-miR-34a-3p, mmu-miR-483-5p, mmu-miR-126a-5p, mmu-miR-470-5p, mmu-miR-871-5p, mmu-miR-3089-5p, mmu-miR-24-2-5p, mmu-miR-499-5p, mmu-miR-467f, mmu-miR-466e-3p, mmu-miR-451a,
mmu-miR-494-3p, mmu-miR-706, mmu-miR-192-5p, mmu-miR-758-3p, mmu-miR-344f-3p, mmu-miR-324-3p, mmu-miR-183-5p, mmu-miR-96-5p, mmu-miR-217-5p, mmu-miR-19b-3p, mmu-miR-30d-5p, mmu-miR-129-5p, mmu-miR-875-3p, mmu-miR-124-5p, mmu-miR-431-5p, mmu-miR-141-3p, mmu-miR-692, mmu-miR-291b-3p, mmu-miR-669a-3p, mmu-let-7b-5p, mmu-miR-323-3p, mmu-miR-429-3p, mmu-miR-1949, mmu-miR-1912-3p, mmu-miR-212-3p,
mmu-miR-466n-5p, mmu-miR-466n-3p, mmu-miR-331-3p, mmu-miR-324-5p, mmu-miR-34c-5p, mmu-miR-132-3p, mmu-miR-466h-5p, mmu-miR-5125, mmu-miR-467h, mmu-miR-511-3p, mmu-miR-3971, mmu-miR-200a-3p, mmu-miR-210-3p, mmu-miR-125a-5p, mmu-miR-92a-3p, mmu-miR-3067-5p, mmu-miR-20b-5p, mmu-miR-1199-5p, mmu-miR-686, mmu-miR-3108-5p, mmu-miR-1a-3p, mmu-miR-466l-3p, mmu-miR-467b-5p, mmu-miR-654-3p, mmu-miR-3085-3p,
mmu-miR-1943-5p, mmu-miR-363-3p, mmu-miR-5135, mmu-miR-186-5p, mmu-miR-29b-3p, mmu-miR-883b-5p, mmu-miR-5107-5p, mmu-miR-490-3p, mmu-miR-466o-3p, mmu-miR-122-5p, mmu-miR-150-5p, mmu-miR-1929-5p, mmu-miR-339-5p, mmu-miR-466q, mmu-miR-3099-3p, mmu-miR-412-3p, mmu-miR-129-2-3p, mmu-miR-5113, mmu-miR-369-3p, mmu-miR-466d-3p, mmu-miR-466m-5p, mmu-miR-466m-3p, mmu-miR-1967, mmu-miR-615-5p, mmu-miR-1950,
mmu-miR-342-3p, mmu-miR-377-3p, mmu-miR-133a-3p, mmu-miR-5127, mmu-miR-290a-5p, mmu-miR-297b-5p, mmu-miR-24-1-5p, mmu-miR-879-5p, mmu-miR-1198-3p, mmu-miR-883b-3p, mmu-miR-669e-5p, mmu-miR-25-3p, mmu-miR-196a-5p, mmu-miR-450b-5p, mmu-miR-3065-5p, mmu-miR-3057-5p, mmu-miR-543-3p, mmu-miR-669k-3p, mmu-miR-5133, mmu-miR-684, mmu-miR-5124a, mmu-miR-455-3p, mmu-miR-665-3p, mmu-miR-27a-3p, mmu-miR-1843a-3p,
mmu-miR-425-5p, mmu-miR-1946a, mmu-miR-302b-3p, mmu-miR-301b-3p, mmu-miR-669i, mmu-miR-328-3p, mmu-miR-703, mmu-miR-3074-2-3p, mmu-miR-495-3p, mmu-miR-3071-5p, mmu-miR-1896, mmu-miR-511-5p, mmu-miR-1195, mmu-miR-599, mmu-miR-26b-5p, mmu-miR-214-3p, mmu-miR-465a-3p, mmu-miR-669n, mmu-miR-3475-3p, mmu-miR-493-3p, mmu-miR-448-5p, mmu-miR-218-5p, mmu-miR-134-5p, mmu-miR-670-5p, mmu-miR-381-3p,
mmu-miR-382-5p, mmu-miR-770-5p, mmu-miR-3084-3p, mmu-miR-146a-3p, mmu-miR-146b-5p, mmu-miR-717, mmu-miR-7220-5p, mmu-miR-466k, mmu-miR-10a-5p, mmu-miR-344e-3p, mmu-miR-200c-3p, mmu-miR-491-5p, mmu-miR-185-5p, mmu-miR-683, mmu-miR-106a-5p, mmu-miR-568, mmu-miR-669j, mmu-miR-34a-5p, mmu-miR-465c-3p, mmu-miR-208a-3p, mmu-miR-3473d, mmu-miR-27b-3p, mmu-miR-3076-5p, mmu-miR-743b-3p, mmu-miR-208b-3p,
mmu-miR-188-3p, mmu-miR-3082-3p, mmu-miR-215-5p, mmu-miR-24-3p, mmu-miR-3087-3p, mmu-miR-1187, mmu-miR-3059-5p, mmu-miR-181c-3p, mmu-miR-666-5p, mmu-miR-466a-5p, mmu-miR-5130, mmu-miR-93-5p, mmu-miR-3082-5p, mmu-miR-298-5p, mmu-miR-1193-3p, mmu-miR-3090-3p, mmu-miR-466p-5p, mmu-miR-6998-3p, mmu-miR-5098, mmu-miR-105, mmu-miR-3100-3p, mmu-miR-3110-5p, mmu-miR-295-3p, mmu-miR-297b-3p, mmu-miR-743a-3p,
mmu-miR-34b-5p, mmu-miR-384-5p, mmu-miR-203-3p, mmu-miR-3961, mmu-miR-139-5p, mmu-miR-3095-3p, mmu-miR-3081-3p, mmu-miR-5106, mmu-miR-23b-3p, mmu-miR-669m-3p, mmu-miR-1192, mmu-miR-137-3p, mmu-miR-211-5p, mmu-miR-466l-5p, mmu-miR-297c-5p, mmu-miR-1894-5p, mmu-miR-138-5p, mmu-miR-291a-5p, mmu-miR-362-3p, mmu-miR-669h-3p, mmu-miR-540-3p, mmu-miR-384-3p, mmu-miR-7b-5p, mmu-miR-26a-5p, mmu-miR-17-5p,
mmu-miR-21a-5p, mmu-miR-466j, mmu-miR-106b-5p, mmu-miR-5112, mmu-miR-3064-5p, mmu-miR-136-5p, mmu-miR-1970, mmu-miR-709, mmu-miR-804, mmu-miR-409-3p, mmu-miR-1936, mmu-miR-486a-5p, mmu-miR-375-3p, mmu-miR-294-3p, mmu-miR-128-3p, mmu-miR-3102-3p, mmu-miR-883a-5p, mmu-miR-669m-5p, mmu-miR-448-3p, mmu-miR-466f-3p, mmu-miR-28c, mmu-miR-7018-5p, mmu-miR-3097-3p, mmu-miR-546, mmu-miR-205-5p,
mmu-miR-338-3p, mmu-miR-363-5p, mmu-miR-1954, mmu-miR-23a-3p, mmu-miR-3064-3p, mmu-miR-302a-3p, mmu-miR-1198-5p, mmu-miR-181a-5p, mmu-miR-466c-3p, mmu-miR-181b-5p, mmu-miR-7025-5p, mmu-miR-466d-5p, mmu-miR-146a-5p, mmu-miR-1251-5p, mmu-miR-149-5p, mmu-miR-302d-3p, mmu-miR-140-5p, mmu-miR-3618-3p, mmu-miR-5101, mmu-miR-297a-5p

microRNA set: DNA-binding transcription repressor activity, RNA polymerase II-specific (GO:0001227)
